Organism: Homo sapiens
Source: Harmonizome dataset Kinase Library Tyrosine Kinome Atlas
Set type: kinase
Association: substrate-kinase associations from high-thorughput and low-thoroughput phosphoproteomics data
Measurement: protein expression by mass spectrometry

Genes (100):
ALOX5, ARHGAP30, N4BP3, LRBA, MND1, PM20D2, EIF1, EIF1B, SEC14L3, SEC14L2, TRPV2, PSMB4, GTF2F2, SLC12A5, SH2D3C, UNC13D, ROS1, EIF3I, ABCC2, SHROOM1, PPBP, IRS4, SH2D1B, PPP2R5E, RTN4,
ZCCHC3, ITSN1, NAALADL2, ARHGEF40, C1orf210, PTPRA, IL2RG, VSTM4, EXPH5, PWP2, ESYT2, SIPA1L1, MYL12B, RABL6, ACE2, PTPN7, PLXDC2, RPL8, CLDN4, TNRC6B, DLG3, TRPC6, TANK, CHRM2, PTPRE,
PLK4, LST1, LILRB1, THRB, PARD6B, RALGPS2, GAPT, GPATCH11, LATS2, PDS5B, PDCD5, TIGIT, MAK, DDX46, DNAJC5, EML4, CKS1B, PRRC2B, KCTD12, LURAP1L, ZNF326, IL7R, MX2, THEMIS2, C12orf75,
CD300LB, MAP3K21, MCEMP1, F5, ARRDC3, MRPS27, LSM14B, PDCD1, RPSA, RPS14, PRKCE, COPB2, TRIOBP, STAMBPL1, PRUNE2, MCC, NOXA1, NIT2, RAC1, CLEC12B, VIPAS39, TRAF3IP2, KRT9, HCST, KCNN1

Gene set: TRKC
